Set: Mouse 173 L2/3 IT ENTl
Species: Mus musculus
Database: Enrichr library Allen Brain Atlas 10x scRNA 2021
Set type: marker genes of a cell type
Resource: https://portal.brain-map.org/

Up-regulated or higher (57):
- 4921524J17Rik (RIKEN cDNA 4921524J17 gene)
- Abhd6 (abhydrolase domain containing 6)
- Acvr2a (activin receptor IIA)
- Arl5a (ADP-ribosylation factor-like 5A)
- Bcl7a (B cell CLL/lymphoma 7A)
- Bcr (BCR activator of RhoGEF and GTPase)
- Bhlhe22 (basic helix-loop-helix family, member e22)
- C2cd2l (C2 calcium-dependent domain containing 2-like)
- Cbl (Cbl proto-oncogene)
- Cdv3 (carnitine deficiency-associated gene expressed in ventricle 3)
- Chd4 (chromodomain helicase DNA binding protein 4)
- Ctdspl (CTD small phosphatase like)
- Cyld (CYLD lysine 63 deubiquitinase)
- D430019H16Rik (RIKEN cDNA D430019H16 gene)
- Dbn1 (drebrin 1)
- Dlg3 (discs large MAGUK scaffold protein 3)
- Dtd1 (D-tyrosyl-tRNA deacylase 1)
- Dusp18 (dual specificity phosphatase 18)
- Epb41l4b (erythrocyte membrane protein band 4.1 like 4b)
- Faah (fatty acid amide hydrolase)
- Faap20 (Fanconi anemia core complex associated protein 20)
- Fbxo10 (F-box protein 10)
- Gal3st3 (galactose-3-O-sulfotransferase 3)
- Glra3 (glycine receptor, alpha 3 subunit)
- Gprin1 (G protein-regulated inducer of neurite outgrowth 1)
- Hace1 (HECT domain and ankyrin repeat containing, E3 ubiquitin protein ligase 1)
- Hlcs (holocarboxylase synthetase (biotin- [propriony-Coenzyme A-carboxylase (ATP-hydrolysing)] ligase))
- Cpd (carboxypeptidase D)
- Hrk (harakiri, BCL2 interacting protein (contains only BH3 domain))
- Ift122 (intraflagellar transport 122)
- Itga8 (integrin alpha 8)
- Kdm6a (lysine (K)-specific demethylase 6A)
- Kpna4 (karyopherin subunit alpha 4)
- Limd2 (LIM domain containing 2)
- Map2k6 (mitogen-activated protein kinase kinase 6)
- Mapk3 (mitogen-activated protein kinase 3)
- Mettl9 (methyltransferase like 9)
- Mgat5b (mannoside acetylglucosaminyltransferase 5, isoenzyme B)
- Mink1 (misshapen-like kinase 1 (zebrafish))
- Mtfp1 (mitochondrial fission process 1)
- Nectin1 (nectin cell adhesion molecule 1)
- Nexmif (neurite extension and migration factor)
- Phc2 (polyhomeotic 2)
- Pitpnm2 (phosphatidylinositol transfer protein, membrane-associated 2)
- Ppp1r13b (protein phosphatase 1, regulatory subunit 13B)
- Prex1 (phosphatidylinositol-3,4,5-trisphosphate-dependent Rac exchange factor 1)
- Rfx3 (regulatory factor X, 3 (influences HLA class II expression))
- Rilpl1 (Rab interacting lysosomal protein-like 1)
- Rnf169 (ring finger protein 169)
- Sdc3 (syndecan 3)
- Sowaha (sosondowah ankyrin repeat domain family member A)
- Sox11 (SRY (sex determining region Y)-box 11)
- Ssr3 (signal sequence receptor, gamma)
- Strada (STE20-related kinase adaptor alpha)
- Tiam2 (T cell lymphoma invasion and metastasis 2)
- Tmed7 (transmembrane p24 trafficking protein 7)
- Zfp697 (zinc finger protein 697)

Down-regulated or lower (6):
- Slc24a2 (solute carrier family 24 (sodium/potassium/calcium exchanger), member 2)
- Dlc1 (deleted in liver cancer 1)
- Dscam (DS cell adhesion molecule)
- Rph3a (rabphilin 3A)
- Zfp385b (zinc finger protein 385B)
- Dnm3 (dynamin 3)
